cranial blood vessel
Danio rerio, FishEnrichr library Phenotype GeneRIF Predicted zscore

Set type: genes predicted for the term from their co-expression with genes already linked to it

Genes (74):
rbmx, pes1, uhrf1, ttk, hdac1, racgap1, vangl2, gpc4, etv4, ctcf, arf1, dld, fn1a, ddx27, wnt5b, net1, ctnna1, ruvbl2, ybx1, akap12b, fgfr1a, fzd7b, pwp2h, esco2, panx1a,
bms1, plxnb2a.1, smarca4a, lamb1a, aspm, id1, rarab, selenoh, elavl1a, snu13b, metap2b, dvl2, nusap1, apela, ryk, hcfc1a, yap1, ehd1b, pard6gb, alcamb, fbl, lfng, sall4, dtl, cdt1,
amotl2a, ddx39ab, ccnd1, sae1, snai1a, wls, tp53, nucleolin, cdc25b, ror2, rac1a, ephb4b, cdh1, smo, ackr3b, ncaph, ssrp1a, krt8, dkc1, ezh2, creb3l2, cemip2, ajuba, frem1b
